# competitive fitness: increased

Organism: Candida albicans SC5314
Source: Candida Genome Database phenotype annotations

The ability of a mutant strain to grow or survive under conditions of direct competition with wild type or other mutants.

Genes whose perturbation gives this phenotype (30):
- WOR2 (Zn(II)2Cys6 transcription factor WOR2): null, homozygous diploid, classical genetics, mouse gastrointestinal colonization model PMID:33915113
- GLC3 (1,4-alpha-glucan branching enzyme): null, homozygous diploid, classical genetics, in vitro starvation assay on YNB lacking a carbon source PMID:36840583
- CAALFM_C203140CA (putative carboxylic ester hydrolase): null, homozygous diploid, competitive growth, growth in BALB/c mouse host, R\I score is the median log2(R/I) value representing abundance of the mutant in recovered pool relat PMID:20543849
- GIN4 (protein kinase): null, homozygous diploid, competitive growth, growth in BALB/c mouse host, R\I score is the median log2(R/I) value representing abundance of the mutant in recovered pool relat PMID:20543849
- PPG1 (putative serine/threonine-protein kinase): null, homozygous diploid, competitive growth, growth in BALB/c mouse host, R\I score is the median log2(R/I) value representing abundance of the mutant in recovered pool relat PMID:20543849
- ROB1 (Zn(II)2Cys6 transcription factor ROB1): gain of function, heterozygous diploid, classical genetics, shows increased survival in dual-species biofilms with P. aeruginosa PMID:38603707
- IRE1 (bifunctional endoribonuclease/protein kinase): null, homozygous diploid, competitive growth, growth in BALB/c mouse host, R\I score is the median log2(R/I) value representing abundance of the mutant in recovered pool relat PMID:20543849
- MNN15 (putative alpha-1,3-mannosyltransferase): null, homozygous diploid, competitive growth, growth in BALB/c mouse host, R\I score is the median log2(R/I) value representing abundance of the mutant in recovered pool relat PMID:20543849
- KIC1 (putative serine/threonine protein kinase): null, homozygous diploid, competitive growth, growth in BALB/c mouse host, R\I score is the median log2(R/I) value representing abundance of the mutant in recovered pool relat PMID:20543849
- AHR1 (Zn(II)2Cys6 transcription factor AHR1): null, homozygous diploid, classical genetics, mouse gastrointestinal colonization model PMID:33915113
- CAALFM_C103960CA (uncharacterized protein): null, homozygous diploid, competitive growth, growth in BALB/c mouse host, R\I score is the median log2(R/I) value representing abundance of the mutant in recovered pool relat PMID:20543849
- HAP43 (Hap43p): null, homozygous diploid, classical genetics, increased commensal fitness in mice fed a high-iron diet PMID:37227051
- STE11 (mitogen-activated protein kinase kinase kinase): null, homozygous diploid, competitive growth, growth in BALB/c mouse host, R\I score is the median log2(R/I) value representing abundance of the mutant in recovered pool relat PMID:20543849
- HEX1 (Hex1p): null, homozygous diploid, classical genetics, hypercompetitive in a mouse gut colonization model PMID:37365160
- CAALFM_C209620WA (protein disulfide isomerase): null, homozygous diploid, competitive growth, growth in BALB/c mouse host, R\I score is the median log2(R/I) value representing abundance of the mutant in recovered pool relat PMID:20543849
- CAALFM_C402720CA (uncharacterized protein): null, homozygous diploid, competitive growth, growth in BALB/c mouse host, R\I score is the median log2(R/I) value representing abundance of the mutant in recovered pool relat PMID:20543849
- CAALFM_CR05210WA (uncharacterized protein): null, homozygous diploid, competitive growth, growth in BALB/c mouse host, R\I score is the median log2(R/I) value representing abundance of the mutant in recovered pool relat PMID:20543849
- RFG1 (HMG domain-containing transcriptional repressor): null, homozygous diploid, classical genetics, outcompetes WT in a colonized gut PMID:37933972
- ZCF24 (Zcf24p): null, homozygous diploid, classical genetics, growth in BALB/c mouse host measured in fecal pellets, outcompeted wild type in mixed infections PMID:36545847
- RHB1 (putative GTPase): null, homozygous diploid, competitive growth, growth in BALB/c mouse host, R\I score is the median log2(R/I) value representing abundance of the mutant in recovered pool relat PMID:20543849
- KRE5 (Kre5p): null, homozygous diploid, competitive growth, growth in BALB/c mouse host, R\I score is the median log2(R/I) value representing abundance of the mutant in recovered pool relat PMID:20543849
- WOR4 (Wor4p): null, homozygous diploid, classical genetics, mouse gastrointestinal colonization model PMID:33915113
- NRG1 (Nrg1p): null, homozygous diploid, competitive growth, growth in BALB/c mouse host, R\I score is the median log2(R/I) value representing abundance of the mutant in recovered pool relat PMID:20543849; overexpression, aneuploid, classical genetics, extra copy of NRG1 leads to increased commensal fitness in the GI tract PMID:36893271
- NGS1 (Ngs1p): null, homozygous diploid, classical genetics, hypercompetitive in a mouse gut colonization model PMID:37365160
- PTC1 (type 2C protein phosphatase): null, homozygous diploid, competitive growth, growth in BALB/c mouse host, R\I score is the median log2(R/I) value representing abundance of the mutant in recovered pool relat PMID:20543849
- CHS7 (Chs7p): null, homozygous diploid, competitive growth, growth in BALB/c mouse host, R\I score is the median log2(R/I) value representing abundance of the mutant in recovered pool relat PMID:20543849
- KAR2 (Hsp70 family ATPase): null, homozygous diploid, competitive growth, growth in BALB/c mouse host, R\I score is the median log2(R/I) value representing abundance of the mutant in recovered pool relat PMID:20543849
- OFI1 (Ofi1p): null, homozygous diploid, classical genetics, hypercompetitive in a mouse gut colonization model PMID:37365160
- WOR3 (Wor3p): null, homozygous diploid, classical genetics, mouse gastrointestinal colonization model PMID:33915113
- NEO1: null, homozygous diploid, competitive growth, growth in BALB/c mouse host, R\I score is the median log2(R/I) value representing abundance of the mutant in recovered pool relat PMID:20543849

Further genes annotated to more specific terms (1):
- ERG251 (Erg251p)

Child terms with annotated genes: competitive fitness: increased (fluconazole) (1)
